Phenotype: Polyneuropathy
Organism: Homo sapiens
Source: Human Phenotype Ontology gene annotations
A generalized disorder of peripheral nerves.
Identifier: HP:0001271
Synonyms: Peripheral nerve disease
Parent terms: is a Peripheral neuropathy

Genes with this phenotype in their diseases (75):
- HLA-DQB1 (major histocompatibility complex, class II, DQ beta 1): celiac disease (OMIM:212750)
- EDNRB (endothelin receptor type B): Waardenburg syndrome type 4A (OMIM:277580)
- MT-ND4 (mitochondrially encoded NADH dehydrogenase 4): Leber hereditary optic neuropathy (OMIM:535000)
- ITPR3 (inositol 1,4,5-trisphosphate receptor type 3): immunodeficiency 133 (OMIM:621254, 1/1)
- COX18 (cytochrome c oxidase assembly factor COX18): mitochondrial complex IV deficiency nuclear type 25 (OMIM:621487, 1/1)
- PMM2 (phosphomannomutase 2): PMM2-congenital disorder of glycosylation (OMIM:212065)
- TTR (transthyretin): ATTRV30M amyloidosis (ORPHA:85447, very frequent); ATTRV122I amyloidosis (ORPHA:85451, very rare); amyloidosis, hereditary systemic 1 (OMIM:105210)
- NF1 (neurofibromin 1): 17q11 microdeletion syndrome (ORPHA:97685, occasional)
- ABCC8 (ATP binding cassette subfamily C member 8): maturity-onset diabetes of the young type 12 (OMIM:621196, 1/1)
- SYNE1 (spectrin repeat containing nuclear envelope protein 1): Autosomal recessive ataxia, Beauce type (ORPHA:88644, very rare)
- NDC1 (NDC1 transmembrane nucleoporin): neurodevelopmental disorder with achalasia, polyneuropathy, and alacrima (OMIM:621328, 1/1)
- DARS2 (aspartyl-tRNA synthetase 2, mitochondrial): Leukoencephalopathy with brain stem and spinal cord involvement-high lactate syndrome (ORPHA:137898, very rare)
- NF2 (NF2, moesin-ezrin-radixin like (MERLIN) tumor suppressor): Full NF2-related schwannomatosis (ORPHA:637, occasional)
- OPA1 (OPA1 mitochondrial dynamin like GTPase): optic atrophy with or without deafness, ophthalmoplegia, myopathy, ataxia, and neuropathy (OMIM:125250)
- ERCC6 (ERCC excision repair 6, chromatin remodeling factor): Cockayne syndrome type 2 (OMIM:133540, 3/3)
- PEX11B (peroxisomal biogenesis factor 11 beta): peroxisome biogenesis disorder 14B (OMIM:614920)
- UQCRC1 (ubiquinol-cytochrome c reductase core protein 1): parkinsonism with polyneuropathy (OMIM:619279, 4/5)
- MPV17 (mitochondrial inner membrane protein MPV17): mitochondrial DNA depletion syndrome 6 (hepatocerebral type) (OMIM:256810, 3/3)
- BCKDK (branched chain keto acid dehydrogenase kinase): branched-chain keto acid dehydrogenase kinase deficiency (OMIM:614923, 2/17)
- SNAP29 (synaptosome associated protein 29): CEDNIK syndrome (OMIM:609528)
- MT-CO3 (mitochondrially encoded cytochrome c oxidase III): Leber hereditary optic neuropathy (OMIM:535000)
- MYD88 (MYD88 innate immune signal transduction adaptor): lymphoplasmacytic lymphoma (OMIM:153600)
- DHH (desert hedgehog signaling molecule): 46,XY gonadal dysgenesis-motor and sensory neuropathy syndrome (OMIM:607080, 3/3); 46,XY gonadal dysgenesis-motor and sensory neuropathy syndrome (ORPHA:168563, very frequent)
- PDYN (prodynorphin): spinocerebellar ataxia type 23 (OMIM:610245, 1/4)
- COQ7 (coenzyme Q7, hydroxylase): primary coenzyme Q10 deficiency 8 (OMIM:616733)
- FDXR (ferredoxin reductase): multiple mitochondrial dysfunctions syndrome 9B (OMIM:620887, 3/3)
- HYCC1 (hyccin PI4KA lipid kinase complex subunit 1): leukodystrophy, hypomyelinating, 5 (OMIM:610532, 9/10)
- CYP7B1 (cytochrome P450 family 7 subfamily B member 1): Autosomal recessive spastic paraplegia type 5A (ORPHA:100986, very rare)
- RAB32 (RAB32, member RAS oncogene family): Parkinson disease 26, autosomal dominant, susceptibility to (OMIM:620923, 1/1)
- DMXL2 (Dmx like 2): polyendocrine-polyneuropathy syndrome (OMIM:616113, 3/3)
- ALAD (aminolevulinate dehydratase): Porphyria due to ALA dehydratase deficiency (ORPHA:100924, occasional)
- LDB3 (LIM domain binding 3): myofibrillar myopathy 4 (OMIM:609452)
- PRPS1 (phosphoribosyl pyrophosphate synthetase 1): Charcot-Marie-Tooth disease X-linked recessive 5 (OMIM:311070)
- PSMC3 (proteasome 26S subunit, ATPase 3): deafness, cataract, impaired intellectual development, and polyneuropathy (OMIM:619354, 2/3)
- TBCB (tubulin folding cofactor B): neurodevelopmental disorder with behavioral abnormalities and childhood-onset spastic paraplegia (OMIM:621382, 1/1)
- GSN (gelsolin): AGel amyloidosis (ORPHA:85448, frequent); Finnish type amyloidosis (OMIM:105120)
- ARHGAP19 (Rho GTPase activating protein 19): Charcot-Marie-Tooth disease type 2KK (OMIM:621466, 1/1)
- MT-ND5 (mitochondrially encoded NADH dehydrogenase 5): Leber hereditary optic neuropathy (OMIM:535000)
- FUCA1 (alpha-L-fucosidase 1): fucosidosis (OMIM:230000)
- ABCD1 (ATP binding cassette subfamily D member 1): adrenoleukodystrophy (OMIM:300100)
- AIFM1 (apoptosis inducing factor mitochondria associated 1): severe X-linked mitochondrial encephalomyopathy (OMIM:300816, 1/2)
- ARL6IP1 (ARL6 interacting reticulophagy regulator 1): Autosomal recessive spastic paraplegia type 61 (ORPHA:401780, frequent)
- TMEM70 (transmembrane protein 70): mitochondrial complex V (ATP synthase) deficiency, nuclear type 2 (OMIM:614052, 1/25)
- HLA-DQA1 (major histocompatibility complex, class II, DQ alpha 1): celiac disease (OMIM:212750)
- MT-ND1 (mitochondrially encoded NADH dehydrogenase 1): Leber hereditary optic neuropathy (OMIM:535000)
- PSAP (prosaposin): metachromatic leukodystrophy due to saposin B deficiency (OMIM:249900, 1/1)
- MYOT (myotilin): myofibrillar myopathy 3 (OMIM:609200)
- NAGS (N-acetylglutamate synthase): Hyperammonemia due to N-acetylglutamate synthase deficiency (ORPHA:927, very rare)
- ERCC8 (ERCC excision repair 8, CSA ubiquitin ligase complex subunit): Cockayne syndrome type 1 (OMIM:216400)
- SLC12A6 (solute carrier family 12 member 6): agenesis of the corpus callosum with peripheral neuropathy (OMIM:218000)
- RPIA (ribose 5-phosphate isomerase A): ribose-5-P isomerase deficiency (OMIM:608611)
- SETX (senataxin): spinocerebellar ataxia, autosomal recessive, with axonal neuropathy 2 (OMIM:606002)
- B2M (beta-2-microglobulin): (OMIM:620659, 1/1)
- MT-CYB (mitochondrially encoded cytochrome b): Leber hereditary optic neuropathy (OMIM:535000)
- NGLY1 (N-glycanase 1): congenital disorder of deglycosylation 1 (OMIM:615273, 14/14)
- ATP7B (ATPase copper transporting beta): Wilson disease (OMIM:277900, occasional)
- MT-ND4L (mitochondrially encoded NADH 4L dehydrogenase): Leber hereditary optic neuropathy (OMIM:535000)
- RNU6ATAC (RNA, U6atac small nuclear): Mendez-Johnson immunoneurologic syndrome (OMIM:621585, 1/1)
- ATXN10 (ataxin 10): spinocerebellar ataxia type 10 (OMIM:603516, 2/2)
- SPTBN1 (spectrin beta, non-erythrocytic 1): developmental delay, impaired speech, and behavioral abnormalities (OMIM:619475, 1/29)
- PEX7 (peroxisomal biogenesis factor 7): peroxisome biogenesis disorder 9B (OMIM:614879, 1/1)
- MT-ND6 (mitochondrially encoded NADH dehydrogenase 6): Leber hereditary optic neuropathy (OMIM:535000)
- DGUOK (deoxyguanosine kinase): mitochondrial DNA depletion syndrome 3 (hepatocerebral type) (OMIM:251880)
- PTCRA (pre T cell antigen receptor alpha): immunodeficiency 126, susceptibility to (OMIM:620931, 1/1)
- SEPTIN9 (septin 9): Neuralgic amyotrophy (ORPHA:2901, very frequent)
- TBC1D24 (TBC1 domain family member 24): DOORS syndrome (OMIM:220500, 3/3)
- COQ4 (coenzyme Q4): neonatal encephalomyopathy-cardiomyopathy-respiratory distress syndrome (OMIM:616276, 1/5)
- LITAF (lipopolysaccharide induced TNF factor): Charcot-Marie-Tooth disease type 1C (OMIM:601098, 2/2)
- PEX12 (peroxisomal biogenesis factor 12): peroxisome biogenesis disorder type 3B (OMIM:266510)
- MT-ATP6 (mitochondrially encoded ATP synthase 6): Leber hereditary optic neuropathy (OMIM:535000)
- GRM1 (glutamate metabotropic receptor 1): autosomal recessive spinocerebellar ataxia 13 (OMIM:614831, 1/7); Autosomal recessive congenital cerebellar ataxia due to MGLUR1 deficiency (ORPHA:324262, occasional)
- MT-ND2 (mitochondrially encoded NADH dehydrogenase 2): Leber hereditary optic neuropathy (OMIM:535000)
- MTRFR (mitochondrial translation release factor in rescue): combined oxidative phosphorylation defect type 7 (OMIM:613559, 2/3)
- KLC4 (kinesin light chain 4): early-childhood-onset neurodegeneration with retinitis pigmentosa, sensorineural hearing loss, and demyelinating peripheral neuropathy (OMIM:621129, 3/3)
- CD59 (CD59 molecule (CD59 blood group)): primary CD59 deficiency (OMIM:612300)

Genes in whose patients this phenotype was looked for and not seen (1):
- GCLC (glutamate-cysteine ligase catalytic subunit): gamma-glutamylcysteine synthetase deficiency (OMIM:230450, 0/1)
